# BAIAP2L1

Organism: Homo sapiens
Source: miEAA, miRTarBase mature

microRNAs (17):
hsa-miR-1238-5p, hsa-miR-6747-3p, hsa-miR-1976, hsa-miR-544b, hsa-miR-6727-3p, hsa-miR-6829-3p, hsa-miR-4324, hsa-miR-1200, hsa-miR-660-3p, hsa-miR-4745-5p, hsa-miR-4481, hsa-miR-6791-3p, hsa-miR-4758-5p, hsa-miR-6789-3p, hsa-miR-4701-5p, hsa-miR-4279, hsa-miR-4722-3p
